WBP2 (Homo sapiens): relations recorded in curated interaction databases

WBP2 interacts with AMOT (DIP) [PMID 25751139]; AMOTL1 (DIP/HPRD) [PMID 16055720, 25751139]; AMOTL2 (DIP) [PMID 25751139]; ANAPC1 (BioGRID) [PMID 27578003]; ANKRD13A (BioGRID) [PMID 27578003]; ANKRD13D (BioGRID) [PMID 27578003]; ARCN1 (BioGRID) [PMID 27578003]; ARID1A (HPRD) [PMID 16055720]; BAG3 (IntAct/BioGRID) [PMID 23824909, 25036637, 32296183]; BIN1 (IntAct) [PMID 31413325]; CAD (HPRD) [PMID 16055720]; CAMK2D (IntAct) [PMID 29426014]; CCDC85C (DIP) [PMID 25751139]; CCT7 (IntAct/BioGRID) [PMID 32296183]; CFDP1 (HPRD) [PMID 16055720]; CFTR (IntAct) [PMID 36012204]; CGRRF1 (BioGRID) [PMID 33961781]; CHMP4B (BioGRID) [PMID 31586073]; CHTF18 (HPRD) [PMID 16055720]; CLEC4G (IntAct/BioGRID) [PMID 18230642, 18624398]; COPA (BioGRID) [PMID 27578003]; COPB1 (BioGRID) [PMID 27578003]; COPB2 (BioGRID) [PMID 27578003]; COPE (BioGRID) [PMID 27578003]; COPG1 (BioGRID) [PMID 27578003].
WBP2 interacts with CPSF1 (HPRD) [PMID 16055720]; CPSF6 (HPRD) [PMID 16055720]; CTNNB1 (BioGRID) [PMID 27578003]; CUEDC1 (BioGRID) [PMID 27578003]; DDX17 (BioGRID) [PMID 27578003]; DDX3X (HPRD) [PMID 16055720]; DHX30 (HPRD) [PMID 16055720]; DIAPH1 (HPRD) [PMID 16055720]; DYNC1LI1 (BioGRID) [PMID 35271311]; EEF1B2 (BioGRID) [PMID 27578003]; EGFR (BioGRID) [PMID 27578003]; ENO1 (BioGRID) [PMID 29497031]; EPN2 (IntAct/BioGRID) [PMID 27578003, 32296183]; EPRS1 (HPRD) [PMID 16055720]; ESR1 (BioGRID) [PMID 16772533]; EWSR1 (BioGRID) [PMID 24999758]; FAM168A (BioGRID) [PMID 33961781]; GABARAP (IntAct) [PMID 20562859]; GABARAPL1 (IntAct) [PMID 20562859]; GABARAPL2 (IntAct) [PMID 20562859]; GFAP (BioGRID) [PMID 29497031]; GRPEL1 (BioGRID) [PMID 27578003]; H4C1 (BioGRID) [PMID 27578003]; H4C11 (BioGRID) [PMID 27578003]; H4C12 (BioGRID) [PMID 27578003].
WBP2 interacts with H4C13 (BioGRID) [PMID 27578003]; H4C14 (BioGRID) [PMID 27578003]; H4C15 (BioGRID) [PMID 27578003]; H4C16 (BioGRID) [PMID 27578003]; H4C2 (BioGRID) [PMID 27578003]; H4C3 (BioGRID) [PMID 27578003]; H4C4 (BioGRID) [PMID 27578003]; H4C5 (BioGRID) [PMID 27578003]; H4C6 (BioGRID) [PMID 27578003]; H4C8 (BioGRID) [PMID 27578003]; H4C9 (BioGRID) [PMID 27578003]; HMGCS1 (BioGRID) [PMID 19953087]; HNRNPK (HPRD) [PMID 16055720]; HNRNPL (HPRD) [PMID 16055720]; HNRNPU (HPRD) [PMID 16055720]; HOMER3 (IntAct/BioGRID) [PMID 29497031, 32296183]; HSPA1A (BioGRID) [PMID 32687490]; HSPA1B (BioGRID) [PMID 32687490]; HSPA7 (BioGRID) [PMID 32687490]; HUWE1 (BioGRID) [PMID 27578003]; ITCH (BioGRID) [PMID 16055720, 26508657, 27578003, 29497031]; KRT18 (BioGRID) [PMID 27578003]; KRT8 (BioGRID) [PMID 27578003]; KRT9 (BioGRID) [PMID 27578003]; LATS1 (DIP) [PMID 25751139].
WBP2 interacts with LATS2 (DIP) [PMID 25751139]; LGALS8 (IntAct/BioGRID) [PMID 32296183]; MAD2L2 (BioGRID) [PMID 30022168]; MAGEA4 (BioGRID) [PMID 21516116, 25416956]; MAGI1 (IntAct/BioGRID) [PMID 9169421, 28514442]; MED12 (IntAct/BioGRID) [PMID 26496610]; MYO6 (BioGRID) [PMID 27578003]; MYZAP (HPRD) [PMID 16055720]; NEDD4 (BioGRID/HPRD) [PMID 11042109, 16055720, 19953087, 26371805, 28470758, 31578285 and 2 more]; NEDD4L (BioGRID) [PMID 19953087, 27182664, 27578003]; NF2 (BioGRID) [PMID 26549023]; NPC1 (BioGRID) [PMID 33144569]; NUDT21 (HPRD) [PMID 16055720]; PAX8 (HPRD) [PMID 14531730]; POLH (BioGRID) [PMID 27578003]; POLR2A (HPRD) [PMID 16055720]; POLR2B (HPRD) [PMID 16055720]; POLR2C (HPRD) [PMID 16055720]; POLR2E (HPRD) [PMID 16055720]; POLR2M (HPRD) [PMID 16055720]; POLR3A (HPRD) [PMID 16055720]; PPP1CA (DIP) [PMID 25751139]; PRKAA1 (DIP) [PMID 25751139]; PRKAG1 (DIP) [PMID 25751139]; PRPF8 (HPRD) [PMID 16055720].
WBP2 interacts with PTPN14 (DIP) [PMID 25751139]; RAB34 (IntAct/BioGRID) [PMID 30021884]; RAPGEF2 (HPRD) [PMID 16055720]; RHBDD3 (BioGRID) [PMID 27578003]; RIGI (BioGRID) [PMID 32513696]; RNF168 (BioGRID) [PMID 27578003]; RPAP2 (HPRD) [PMID 16055720]; RPAP3 (HPRD) [PMID 16055720]; RPS27A (BioGRID) [PMID 27578003]; RPS3 (BioGRID) [PMID 27578003]; RPS3A (HPRD) [PMID 16055720]; RUNX1 (IntAct) [PMID 35914814]; SDHA (BioGRID) [PMID 27578003]; SEPTIN3 (IntAct/HPRD) [PMID 16169070]; SMAD5 (IntAct/BioGRID) [PMID 32296183]; SMARCC1 (HPRD) [PMID 16055720]; SRSF7 (HPRD) [PMID 16055720]; TDP2 (BioGRID) [PMID 27578003]; TEAD1 (DIP) [PMID 25751139]; TEAD2 (DIP) [PMID 25751139]; TEAD3 (DIP) [PMID 25751139]; THRAP3 (HPRD) [PMID 16055720]; TNIP2 (BioGRID) [PMID 27609421]; TOLLIP (BioGRID) [PMID 27578003]; TOM1L2 (BioGRID) [PMID 27578003].
WBP2 interacts with TP53BP2 (DIP) [PMID 25751139]; TRIM67 (BioGRID) [PMID 36215168]; TUBB (BioGRID) [PMID 29497031]; UBA52 (BioGRID) [PMID 27578003]; UBB (BioGRID) [PMID 27578003]; UBC (BioGRID) [PMID 27578003]; UBE2E3 (IntAct/BioGRID) [PMID 32296183]; UBE3A (BioGRID) [PMID 16772533]; UBQLN1 (BioGRID) [PMID 27578003]; UBQLN2 (BioGRID) [PMID 33277362]; UIMC1 (BioGRID) [PMID 27578003]; UPP1 (BioGRID) [PMID 22939629]; URI1 (HPRD) [PMID 16055720]; VASP (BioGRID) [PMID 29497031]; VCP (BioGRID) [PMID 29599191]; VIM (BioGRID) [PMID 29497031]; WWC3 (BioGRID) [PMID 33837178]; WWOX (IntAct/BioGRID) [PMID 16055720, 24550385, 30619736]; WWP1 (BioGRID) [PMID 9169421, 27578003, 28461335, 31340145, 33961781]; WWP2 (BioGRID) [PMID 9169421, 25071155, 27578003, 31048545, 31578285, 33961781 and 1 more]; WWTR1 (IntAct/BioGRID) [PMID 20972459, 27578003]; YAP1 (IntAct/DIP/BioGRID/HPRD) [PMID 7644498, 24255178, 24366813, 25283809, 25751139, 26933062 and 3 more]; YBX1 (HPRD) [PMID 16055720]; YWHAE (DIP) [PMID 25751139]; YWHAH (DIP) [PMID 25751139].